Organism: Homo sapiens
Source: miEAA, NPInter mature

microRNAs (16):
hsa-miR-30e-3p hsa-miR-296-3p hsa-miR-27b-3p hsa-miR-1251-5p hsa-miR-129-5p hsa-miR-30b-3p hsa-miR-668-3p hsa-miR-30d-3p hsa-miR-4676-3p hsa-miR-452-3p hsa-miR-375-3p hsa-miR-4458 hsa-miR-4500 hsa-miR-892c-3p hsa-miR-450a-1-3p hsa-miR-342-3p

microRNA set: C2CD3
